# KD

Organism: Homo sapiens
Source: Enrichr library DepMap CRISPR GeneDependency CellLines 2023
Set type: genes whose CRISPR knockout reduces the fitness of a cancer cell line
Resource: https://depmap.org/

Genes (754):
ZRANB2, OR4N2, IMPDH2, BRCA1, TNFRSF8, UQCC2, CUL2, ZNF511, VMA21, ACHE, MLXIPL, NDE1, ZNF232, WWTR1, PIK3R2, CTDSPL2, TIPRL, NSUN4, NUDT17, SLC30A9, XRCC1, TEKT2, PRORP, NOA1, AK2,
MRPL50, DPPA5, VCF2, IBA57, MGRN1, PGBD2, FARS2, IER5L, COQ7, FAM162B, GJA1, BOLA3, MRPS9, PDE12, SSR1, PCNX3, TAF13, ATF7IP, ZFYVE16, KRT33A, ALKBH4, ACTR5, NFKBIE, GCN1, ADAMTS2,
SCNM1, DSCC1, PPARGC1B, ZMYM3, LIAS, C17orf58, RARS2, LIG3, CENPV, MYG1, KIF22, OR9G1, LGALS3BP, UBE4B, PDCL, C1QBP, ZNF185, NDUFC1, ACACA, NFE2L3, TCF25, ESRRA, HUS1, SCAND1, RHOA,
ATP5MG, KRTAP5-1, NEUROG3, MRPL13, CDS2, B3GNT4, GATB, OTX1, CELF5, EED, EHMT2, ZMYND8, SURF1, ERAL1, TRMT10C, MRPL2, H2AZ2, NSUN5, SLC25A5, MXRA7, DDN, PFKFB4, SREK1, TADA3, CIT,
COMMD8, LRRC73, FAM229A, MRPL28, PRRC2C, NASP, MRPL14, PIGH, CARS2, BAD, DDX1, SLC4A1AP, TDP2, KNTC1, COA6, PPL, NDUFB4, MRPL15, CAPN1, COXFA4, CNPY4, MYO18A, FLOT1, COQ9, RTN4IP1,
SNX21, CCDC12, GRSF1, RHBDF1, NDUFA2, OGA, POLG, LSM12, EEF1E1, VPS52, TMEM70, BRAT1, PAXIP1, PBX2, UMPS, WDR48, HEMK2, NDUFS2, UQCC3, H4C5, KIF2C, SIGLEC11, CNTNAP3B, TAPT1, GADD45B,
VPS54, TSLIG3B, METTL1, MGAT2, TM2D3, DMRTC2, MRPL9, GAPVD1, H3C11, TRMT61B, UBE2A, CCDC137, PYURF, MBNL1, L3HYPDH, TYRO3, MACROH2A1, NUTM2A, GAS2L2, MICOS10, MRPL18, PITRM1, COX6B1, FOXO3, RHOT1,
LCN6, NAA30, MRPS18C, ZNF217, TPSAB1, CIMIP1, TFPT, RBM34, CEPT1, STRIP1, H3C1, TGFBRAP1, GGNBP2, HECTD3, BRMS1, CS, KAT2A, MGAT1, BMF, UQCR10, MPPE1, KRTAP17-1, SLC25A10, TTC7B, INHBE,
EXT1, UBB, PTOV1, MECR, PSTK, HARS2, HEATR3, NPEPPS, DIAPH3, MRPS30, DPH2, GLRX5, RCOR1, SGCE, H3C10, PIGO, MTIF2, IMMT, MRPL44, ARMC10, FANCA, CMC1, ARID2, STN1, BLTP2,
KRTAP4-8, ANKRD65, PARP1, AARS2, ATP5MC2, UCHL5, DROSHA, VCPIP1, SSX5, ZC3H7A, TERT, MEAK7, MARCHF9, SRD5A3, HCRT, H2AC8, RGP1, MTRF1L, NDUFS4, NDUFA3, MEAF6, GAS1, KLHDC8A, CYC1, FANCG,
FANCL, COQ2, VPS29, NABP2, H2BC17, MRPL3, TMEM127, POC1A, WARS2, ICE2, FLNB, BRK1, DMBT1, ZFR, SETDB1, KIFC2, GON4L, QTRT1, TECR, TSC22D2, WDR38, LCE3A, SCYL1, THOC6, JUN,
TEDC2, EIF3L, PSPC1, TXNRD1, MRPS17, KLF6, COA7, SCO1, UBE2O, TIMMDC1, TCF21, TAF6L, SCG5, POLR1G, CAMK2G, RCC1L, PDSS2, GET1, CYS1, DYNLT1, RPUSD4, CEP131, SMARCA4, H2BC3, FASTKD5,
GIGYF1, ZNRD2, COX15, CPOX, GCH1, TMEM89, PC, PUS1, YPEL1, COX10, TXNL1, GFM1, RNASEH2C, LMNA, XRCC4, CC2D1B, MRPS28, WDR6, COMTD1, PAGR1, KRTAP10-9, NDUFB11, HMGXB4, MKRN1, H3-3B,
IRF9, NDUFAF2, ASB6, UBL7, COG4, PSME2, EMC6, ZNF273, LARS2, CHTF18, BCL9L, CIAO2A, IGSF3, RPUSD3, BRCA2, AMFR, SMARCD1, SLC38A2, MTERF3, RRAGA, ANP32E, NXT1, STT3B, ARGFX, METTL17,
MTFMT, GATAD2A, SUPT7L, SLC25A38, DUOXA2, H3C4, CACNB3, ZFP36L1, SH3BP5L, LLPH, AQP7, QRICH1, FANCF, HSD17B12, PRDX2, FNDC10, SERHL2, RCE1, NDUFV2, ATP5PF, PDCD6, TWF1, COX18, STARD7, MYSM1,
HOXC4, DPH1, PPM1G, RICTOR, XYLT2, SPINT1, MAN1A2, HMCES, ELOA, NDUFB6, H4C1, NFRKB, LASP1, PROCA1, KIAA2013, EIF4EBP1, MTO1, HNRNPA0, TMEM161B, MFSD1, NDUFB8, CROCC, CAPNS1, ZNF506, ZFX,
DVL1, EHMT1, H2BC18, CCNT1, DPY30, TOX4, RAI2, GMNN, MPV17, UROS, APOC1, LAGE3, UQCC1, KDM8, KLF16, TLCD3B, MDM2, PDS5A, ARF1, MCAT, USP18, TADA2B, ITM2B, CYP2A13, TLCD1,
HSPA14, PTMS, FXYD1, JMJD6, SPAG4, CITED2, RSAD1, SLC25A34, BAP1, RBSN, UQCR11, DRAP1, COX6C, TADA2A, MRM2, KRTAP4-3, SH3GL1, H3C7, GOLGA6B, TOMM70, ACD, WASHC2C, RNF40, SOX9, PRMT2,
PTTG1, RNF11, SLC35B2, DLD, ABHD15, VPS4A, ELMOD3, MED19, NAGLU, HES7, SGPP1, KLHDC2, MED10, CD164, SRRM2, PNKP, COQ3, POLE3, LDB1, KEAP1, HOXD13, EXOC8, PPM1D, GLI4, UBR5,
COA3, HOXC10, LYRM7, NDUFAF7, FAAP100, EARS2, NME2, SOX15, MRPL48, MIPEP, POU2F1, WDR83OS, DNAAF5, STAMBP, CCDC74B, RPE65, NDUFB2, TEAD4, IPO4, LIMD2, TEN1, CNNM3, SSR2, ATOSB, SLC31A1,
CMIP, DCUN1D5, MRPL12, TSLIG3C, RNASEH1, DSTYK, C16orf86, HNRNPR, MRPL46, TSFM, CDCA3, VCPKMT, SETX, ZNF622, CITED4, RMND1, SUCNR1, RAB34, PTCH2, PHF12, FGFR1, SLMAP, C6orf136, PDGFRB, FLT3LG,
SLC25A51, NGRN, NDUFV1, HIGD2A, VKORC1L1, MRPL17, PPP1R3E, COIL, CHP1, H2AC25, SOWAHC, PTCD1, WAC, LYPLA1, ZNF143, ANKRD52, PAQR3, CHCHD3, MLX, MT2A, SCO2, DPCD, RHBDL1, CD2BP2, COPS9,
SOX10, BRIP1, FGFR1OP2, PAQR6, TBX2, KCNJ9, ZFC3H1, HSD17B10, KIAA1143, COASY, ZFAND5, POLG2, WRAP53, EP300, PHLDA1, GOLGA8M, MAP2K3, PIGL, CDC25A, STAT5A, CCNL2, NDUFA5, C3orf38, SERINC4, WDR44,
FBLIM1, MRPL23, SMTN, COMMD6, CLUH, CELF2, IDH3A, PIGY, TMX2, SNX22, PLEKHM1, HMBS, RPIA, OS9, MED15, ARMC5, FERMT2, ATP5ME, GET4, TUBB4B, VOPP1, ITGAV, FOSL1, COX5B, ITGB5,
MPV17L2, TRIM61, CAPS, WBP4, SLC3A2, COX4I1, NME6, TCERG1, NDUFA1, MTERF4, B3GNT6, GLRX3, TXN2, FBXO11, XXYLT1, MRM3, KLHL11, FOSL2, SLC25A22, UQCRB, MCCD1, RFWD3, H2AC21, BBLN, MEIS1,
B4GALT3, RDH5, UQCRQ, STRC, TRIM28, COX11, NDUFA6, SPTSSA, MIB1, PTDSS1, CCDC88B, RAI1, DAZAP1, TRUB2, MRPL24, ALKBH5, MRPL16, MRPL58, HNRNPA2B1, RSRC2, HECTD1, CEP43, TAF5L, RFC1, VPS8,
BCS1L, KRT10, SV2A, YJEFN3, RANBP3, MRPS31, BAZ1B, SLC25A28, MED24, TFAP4, DAXX, ACSL3, RRP36, CYB5B, NDUFB5, NSMCE4A, PI4K2A, SUZ12, FZR1, PACS1, SDHB, MTRFR, HSPB9, LIPT1, PARS2,
COQ5, FOXRED1, C2CD4D, ICMT, DPY19L2, DNAJA1, CLPTM1, DARS2, FOXL2, FAAP20, UBE2S, SDHAF1, SFTPB, ZNF593, EGR4, KCNK7, NFATC2IP, ZBTB7A, LIN7C, FASTKD4, SUCO, LIG1, ALG5, PET117, PARL,
MZF1, CXXC1, NACA2, FKBP1A, DPP7, IGFBP7, MRPS18B, CSTF2, NISCH, BARD1, FASN, RELA, PDSS1, UBE2Q1, TADA1, NDUFAF3, MRPL1, TRIT1, MPHOSPH8, GATC, NAMPT, LAMTOR4, DMAC1, CCDC43, RNF123,
YWHAG, EIF4ENIF1, RSPH9, ATP23, ATRX, PPA2, GPRIN2, TMEM242, PEF1, SHISAL2A, TM2D2, GGN, PRR7, MBD2, NDUFA8, GATD1, CCS, DERL2, EXT2, RRAGC, EMC4, C11orf68, TOR1AIP2, NDUFAF6, HAP1,
MICOS13, KIF18B, H4C16, PBX3
